Set: IL2R -> ELK/SRF/MYC Signaling
Species: Homo sapiens
Database: Enrichr library Elsevier Pathway Collection
Set type: genes taking part in a curated pathway
Resource: http://www.transgene.ru/disease-pathways/

Genes (20):
- MAPKAPK2 (MAPK activated protein kinase 2)
- PDPK1 (3-phosphoinositide dependent protein kinase 1)
- ELK1 (ETS transcription factor ELK1)
- RAF1 (Raf-1 proto-oncogene, serine/threonine kinase)
- GRB2 (growth factor receptor bound protein 2)
- MYC (MYC proto-oncogene, bHLH transcription factor)
- SOS1 (SOS Ras/Rac guanine nucleotide exchange factor 1)
- LCK (LCK proto-oncogene, Src family tyrosine kinase)
- MAP2K2 (mitogen-activated protein kinase kinase 2)
- ELK4 (ETS transcription factor ELK4)
- IL2 (interleukin 2)
- SHC1 (SHC adaptor protein 1)
- IL2RG (interleukin 2 receptor subunit gamma)
- JAK1 (Janus kinase 1)
- MAP2K1 (mitogen-activated protein kinase kinase 1)
- SRF (serum response factor)
- MAPK1 (mitogen-activated protein kinase 1)
- IL2RA (interleukin 2 receptor subunit alpha)
- IL2RB (interleukin 2 receptor subunit beta)
- MAPK3 (mitogen-activated protein kinase 3)
